# inhibitory MHC class I receptor activity (GO:0032396)

Organism: Homo sapiens
Source: miEAA, GO Annotations indirect mature

microRNAs (124):
- hsa-miR-506-5p
- hsa-miR-3662
- hsa-miR-8485
- hsa-miR-92b-3p
- hsa-miR-3074-5p
- hsa-miR-4780
- hsa-miR-4795-5p
- hsa-miR-7162-3p
- hsa-miR-4747-5p
- hsa-miR-301b-3p
- hsa-miR-4768-3p
- hsa-miR-4537
- hsa-miR-3664-5p
- hsa-miR-31-5p
- hsa-miR-106a-3p
- hsa-miR-377-3p
- hsa-miR-1252-3p
- hsa-miR-377-5p
- hsa-miR-4646-5p
- hsa-miR-6851-5p
- hsa-miR-4430
- hsa-miR-744-3p
- hsa-miR-25-3p
- hsa-miR-130a-3p
- hsa-miR-3652
- hsa-miR-301a-5p
- hsa-miR-6783-3p
- hsa-miR-5571-3p
- hsa-miR-363-3p
- hsa-miR-4770
- hsa-miR-143-3p
- hsa-miR-384
- hsa-miR-3920
- hsa-miR-10b-5p
- hsa-miR-1267
- hsa-miR-649
- hsa-miR-6890-3p
- hsa-miR-4708-5p
- hsa-miR-3941
- hsa-miR-4423-5p
- hsa-miR-92a-3p
- hsa-miR-5011-5p
- hsa-miR-26b-5p
- hsa-miR-25-5p
- hsa-miR-3666
- hsa-miR-5702
- hsa-miR-516a-3p
- hsa-miR-362-3p
- hsa-miR-5196-5p
- hsa-miR-7162-5p
- hsa-miR-942-3p
- hsa-miR-6501-5p
- hsa-miR-490-3p
- hsa-miR-5197-5p
- hsa-miR-586
- hsa-miR-3191-5p
- hsa-miR-10b-3p
- hsa-miR-892c-5p
- hsa-miR-4433a-3p
- hsa-miR-3977
- hsa-miR-1343-3p
- hsa-miR-455-3p
- hsa-miR-4653-5p
- hsa-miR-1225-3p
- hsa-miR-1304-3p
- hsa-miR-7152-5p
- hsa-miR-3921
- hsa-miR-6516-5p
- hsa-miR-4295
- hsa-miR-6088
- hsa-miR-937-5p
- hsa-miR-630
- hsa-miR-7851-3p
- hsa-miR-122-5p
- hsa-miR-4740-3p
- hsa-miR-623
- hsa-miR-6732-3p
- hsa-miR-4775
- hsa-miR-603
- hsa-miR-6742-3p
- hsa-miR-4789-5p
- hsa-miR-6787-3p
- hsa-miR-6780b-3p
- hsa-miR-2115-5p
- hsa-miR-367-3p
- hsa-miR-516b-3p
- hsa-miR-6736-3p
- hsa-miR-4789-3p
- hsa-miR-130b-3p
- hsa-miR-138-1-3p
- hsa-miR-301b-5p
- hsa-miR-329-3p
- hsa-miR-3685
- hsa-miR-3689d
- hsa-miR-6086
- hsa-miR-204-3p
- hsa-miR-454-3p
- hsa-miR-32-5p
- hsa-miR-504-3p
- hsa-miR-6809-5p
- hsa-miR-4772-3p
- hsa-miR-3156-5p
- hsa-miR-7975
- hsa-miR-301a-3p
- hsa-miR-1233-3p
- hsa-miR-658
- hsa-miR-335-5p
- hsa-miR-335-3p
- hsa-miR-10a-5p
- hsa-miR-6852-5p
- hsa-miR-3135b
- hsa-miR-4742-3p
- hsa-miR-29a-5p
- hsa-miR-367-5p
- hsa-miR-544b
- hsa-miR-500a-3p
- hsa-miR-190a-3p
- hsa-miR-7847-3p
- hsa-miR-5186
- hsa-miR-146a-3p
- hsa-let-7a-5p
- hsa-miR-6499-3p
- hsa-miR-939-3p
- hsa-miR-6849-3p
